Disease: porphyria
Species: Xenopus tropicalis
Database: Alliance of Genome Resources disease annotations
Description: An inherited metabolic disorder that involves certain enzymes in the heme bio-synthetic pathway resulting in the overproduction and accumulation of the porphyrins.
Identifier: DOID:13268
Synonyms: disorder of porphyrin and hem metabolism; disorder of porphyrin metabolism; hematoporphyria; porphyrias; porphyrin disorder; porphyrin disorders
Parent terms: is a inherited metabolic disorder
Child terms with annotated genes: cutaneous porphyria (3); acute porphyria (40); Hepatic Porphyrias (39)
Evidence codes: IEA electronic annotation

Associated genes (8):
- ppox (protoporphyrinogen oxidase): implicated via orthology, IEA based on Ppox (Dme)
- urod (uroporphyrinogen decarboxylase): marker via orthology, IEA based on Urod (Rno) | implicated via orthology, IEA based on Urod (Dme)
- epo (erythropoietin): implicated via orthology, IEA based on EPO (Hsa)
- ireb2 (iron responsive element binding protein 2): implicated via orthology, IEA based on Irp-1A (Dme)
- gbe1 (glucan (1,4-alpha-), branching enzyme 1): implicated via orthology, IEA based on Agbe (Dme)
- alas1 (5'-aminolevulinate synthase 1): marker via orthology, IEA based on Alas1 (Rno)
- aco1 (aconitase 1): implicated via orthology, IEA based on Irp-1A (Dme)
- hmbs (hydroxymethylbilane synthase): implicated via orthology, IEA based on HMBS (Hsa)

Further genes annotated to more specific terms (36):
- abcg2 (ATP binding cassette subfamily G member 2 (Junior blood group))
- alad (aminolevulinate dehydratase)
- alas2 (5'-aminolevulinate synthase 2)
- azgp1 (provisional) (alpha-2-glycoprotein 1, zinc-binding (provisional))
- clpx (caseinolytic mitochondrial matrix peptidase chaperone subunit X)
- cpox (coproporphyrinogen oxidase)
- cyp1a1 (cytochrome P450 family 1 subfamily A member 1)
- fech (ferrochelatase)
- g6pd (glucose-6-phosphate dehydrogenase)
- gstm1 (glutathione S-transferase mu 1)
- LOC100490728 (major histocompatibility complex class I-related gene protein-like)
- mhc1-uaa (major histocompatibility complex, class I, UA alpha chain)
- mhc1-uba1.2 (major histocompatibility complex, class 1, UB alpha chain, subfamily 1, member 2)
- mhc1-uba12 (major histocompatibility complex, class 1, UB alpha chain, subfamily 12)
- mhc1-uba13 (major histocompatibility complex, class 1, UB alpha chain, subfamily 13, member 1)
- mhc1-uba13.2 (major histocompatibility complex, class 1, UB alpha chain, subfamily 13, member 2)
- mhc1-uba13.3 (major histocompatibility complex, class 1, UB alpha chain, subfamily 13, member 3)
- mhc1-uba13.4 (major histocompatibility complex, class 1, UB alpha chain, subfamily 13, member 4)
- mhc1-uba14 (major histocompatibility complex, class 1, UB alpha chain, subfamily 14)
- mhc1-uba15 (major histocompatibility complex, class 1, UB alpha chain, subfamily 15)
- mhc1-uba16 (major histocompatibility complex, class 1, UB alpha chain, subfamily 16, member 1)
- mhc1-uba16.2 (major histocompatibility complex, class 1, UB alpha chain, subfamily 16 member 2)
- mhc1-uba16.3 (major histocompatibility complex, class 1, UB alpha chain, subfamily 16, member 3)
- mhc1-uba2.2 (major histocompatibility complex, class 1, UB alpha chain, subfamily 2, member 2)
- mhc1-uba4 (major histocompatibility complex, class 1, UB alpha chain, subfamily 4)
- mhc1-uba5 (major histocompatibility complex, class 1, UB alpha chain, subfamily 5)
- mhc1-uba6 (major histocompatibility complex, class 1, UB alpha chain, subfamily 6, member 1)
- mhc1-uba7.2 (major histocompatibility complex, class 1, UB alpha chain, subfamily 7, member 2)
- mhc1-uba7.3 (major histocompatibility complex, class 1, UB alpha chain, subfamily 7, member 3)
- mhc1-uba7.4 (major histocompatibility complex, class 1, UB alpha chain, subfamily 7, member 4)
- mhc1-uba7.5 (major histocompatibility complex, class 1, UB alpha chain, subfamily 7, member 5)
- mhc1-uba7.6 (major histocompatibility complex, class 1, UB alpha chain, subfamily 7, member 6)
- mhc1-uca (major histocompatibility complex, class 1, UC alpha chain)
- mhc1-uda (major histocompatibility complex, class 1, UD alpha chain)
- mr1l (major histocompatibility complex, class I-related like)
- uros (uroporphyrinogen III synthase)
